SPIN3 (Homo sapiens): relations recorded in curated interaction databases

SPIN3 interacts with ARHGEF40 (IntAct/BioGRID) [PMID 32203420]; ARRB2 (IntAct/BioGRID) [PMID 17620599]; ATRX (BioGRID) [PMID 24981860]; ATXN7L1 (IntAct/BioGRID) [PMID 24981860]; CDY2A (BioGRID) [PMID 33961781]; CDY2B (BioGRID) [PMID 33961781]; CIT (BioGRID) [PMID 31586073]; CTBP1 (IntAct) [PMID 31041561]; CYLD (BioGRID) [PMID 27591049]; DAXX (IntAct/BioGRID) [PMID 24981860]; DEFB107A (BioGRID) [PMID 33961781]; DEFB107B (BioGRID) [PMID 33961781]; ELAVL1 (BioGRID) [PMID 19322201]; GRK5 (BioGRID) [PMID 22952844]; IFI16 (BioGRID) [PMID 31665637]; LATS1 (BioGRID) [PMID 35941108]; MAPT (IntAct) [PMID 35063084]; NDOR1 (BioGRID) [PMID 33961781]; NOL9 (BioGRID) [PMID 33961781]; NUDT1 (IntAct/BioGRID) [PMID 28514442]; PFDN4 (IntAct/BioGRID) [PMID 28514442, 33961781]; PLEKHG3 (BioGRID) [PMID 32203420]; PRDM7 (IntAct/BioGRID) [PMID 24981860]; PSTK (BioGRID) [PMID 33417976]; RBM39 (BioGRID) [PMID 28302793].
SPIN3 interacts with SNX27 (BioGRID) [PMID 34315543]; SPINDOC (IntAct/BioGRID) [PMID 26186194, 28514442, 33961781]; VIM (IntAct/BioGRID) [PMID 30021884]; ZNF324B (IntAct/BioGRID) [PMID 28514442, 33961781]; ZRANB1 (BioGRID) [PMID 35944360].